Organism: Arabidopsis thaliana
Source: AGRIS AtRegNet (part 1 of 6)

DAP-seq targets, PMID 27203113 (14245):
3BETAHSD/D1, 3BETAHSD/D2, 3xHMG-box1, 4CL1, 4CL2, 4CL5, 4CL8, 5-FCL, 5PTASE11, 5PTase12, 5PTASE13, A/N-InvC, A/N-InvD, A/N-InvF, AAE12, AAE17, AAE7, AAK6, AAO2, AAP1, AAP3, AAP4, AAP5, AAP6, AAP7,
AAP8, AAPT2, AAR3, AARE, AAS, AAT1, AATP1, ABA2, ABA4, ABC4, ABCA2, ABCA5, ABCB1, ABCB13, ABCB15, ABCB16, ABCB17, ABCB18, ABCB19, ABCB2, ABCB3, ABCB4, ABCB6, ABCB7, ABCB9,
ABCC1, ABCC10, ABCC13, ABCC14, ABCC15, ABCC2, ABCC3, ABCC4, ABCC5, ABCC8, ABCD1, ABCF1, ABCG1, ABCG11, ABCG12, ABCG13, ABCG15, ABCG17, ABCG18, ABCG19, ABCG20, ABCG21, ABCG22, ABCG24, ABCG25,
ABCG29, ABCG3, ABCG30, ABCG32, ABCG34, ABCG35, ABCG37, ABCG38, ABCG39, ABCG4, ABCG42, ABCG5, ABCG8, ABCG9, ABCI10, ABCI12, ABCI14, ABCI16, ABCI18, ABCI7, ABCI8, ABF1, ABF3, ABH1, ABI1,
ABI2, ABI3, ABI4, ABI5, ABIL3, ABIL4, ABO3, ABS2, ACA.l, ACA10, ACA11, ACA2, ACA4, ACA5, ACA6, ACA7, ACA8, ACA9, ACAT2, ACBP1, ACBP5, ACBP6, ACC1, ACC2, ACD1-LIKE,
ACD11, ACD5, ACD6, ACDO1, ACHT2, ACHT5, ACI1, ACL, ACL5, ACLA-1, ACLB-1, ACLB-2, ACO1, ACO2, ACO3, ACP4, ACR1, ACR10, ACR3, ACR4, ACR5, ACR7, ACS, ACS11, ACS2,
ACS5, ACS6, ACS7, ACS8, ACS9, ACT12, ACT7, ACT8, ACX4, ADAP, ADC2, ADF1, ADF3, ADF5, ADG1, ADH1, ADK1, ADNT1, ADPG1, ADR1, ADR1-L3, ADS1, ADS2, ADT1, ADT2,
ADT4, ADT5, AFB2, AFB3, AFH1, AFH14, AFO, AFP1, AFP2, AFP3, AG, AGAL1, AGAL2, AGB1, AGC1.5, AGD13, AGD2, AGD6, AGG3, AGK2, AGL101, AGL12, AGL14, AGL17, AGL19,
AGL20, AGL21, AGL23, AGL24, AGL26, AGL31, AGL33, AGL36, AGL38, AGL42, AGL44, AGL46, AGL48, AGL49, AGL50, AGL53, AGL55, AGL56, AGL6, AGL61, AGL62, AGL64, AGL66, AGL71, AGL72,
AGL78, AGL79, AGL8, AGL80, AGL81, AGL87, AGL90, AGL91, AGL92, AGL93, AGL95, AGL96, AGL99, AGO1, AGO2, AGO3, AGO4, AGO6, AGO7, AGO9, AGP1, AGP10, AGP12, AGP13, AGP14,
AGP16, AGP18, AGP2, AGP20, AGP21, AGP22, AGP24, AGP25, AGP26, AGP27, AGP31, AGP4, AGP41, AGP5, AGP7, AGP9, AGT3, AGY1, AHG1, AHG11, AHL19, AHL20, AHL22, AHP1, AHP2,
AHP4, AHP5, AIB, AIF1, AIG1, AIG2, AIG2L, AIL5, AIL6, AIL7, AILP1, AIM1, AIR1, AIR3, AIRP1, AIRP2, AK-HSDH II, AKN2, AKR2B, AL1, AL2, AL3, AL4, AL5, AL6,
AL7, ALA1, ALA3, ALATS, ALB3, ALB4, ALD1, ALDH10A9, ALDH11A3, ALDH22A1, ALDH2B4, ALDH2B7, ALDH2C4, ALDH3H1, ALDH6B2, ALDH7B4, ALE1, ALE2, ALF5, ALG10, ALMT1, ALMT12, ALMT9, ALPHA DOX2, alpha-ADR,
ALPHA-SNAP1, ALS3, ALY1, ALY2, ALY4, AME3, AMP1, AMR1, AMSH1, AMT1;2, AMT1;3, AMT1;4, AMT1;5, AMT2, AMY1, AN, ANAC026, ANAC087, ANK, ANL2, ANN6, ANNAT1, ANNAT2, ANNAT3, ANNAT4,
ANT, ANT1, AO, AOC1, AOC2, AOP1, AOP2, AOP3, AOS, AOX1A, AOX1D, AP19, AP2, AP3, AP4.3A, APC10, APC2, APE2, APEM9, APG12B, APG3, APG7, APK, APK1A, APK2A,
APL, APL2, APM1, APO3, APR1, APRL4, APRL6, APRR2, APRR4, APRR6, APRR8, APS1, APS4, APT2, APT3, APT4, APT5, APY2, AR781, ARA-2, ARA12, ARA4, ARAB-1, ARABIDILLO-1, ARABIDILLO-2,
ARAC5, ARAD1, ARASP, ARC5, ARD3, AREB3, ARF1, ARF10, ARF11, ARF12, ARF13, ARF14, ARF16, ARF17, ARF19, ARF1A1C, ARF20, ARF6, ARF9, ARFB1A, ARFB1B, ARFB1C, ARG1, ARGAH1, ARI10,
ARI14, ARI15, ARI3, ARI4, ARI9, ARIA, ARL, ARL1, ARL2, ARLA1C, ARLA1D, ARO2, ARO3, ARP1, ARP2, ARP6, ARP8, ARPC1A, arpc2b, ARR11, ARR3, ARR4, ARR6, ARR7, ARR9,
ArRABA1h, ARSK1, ARV1, ARV2, AS1, AS2, ASA2, ASD2, ASE1, ASF1B, ASG1, ASG5, ASHH1, ASL1, ASL15, ASL5, ASL9, ASML2, ASN2, ASN3, ASP2, ASP3, ASP4, ASP5, AST56,
AST91, ASY1, ASY2, ASY3, AT-HF, AT-HSFA5, AT-HSFB2B, AT-P4H-1, AT14A, At17.1, AT1G01073, AT1G01115, AT1G01170, AT1G01240, AT1G01250, AT1G01260, AT1G01300, AT1G01320, AT1G01471, AT1G01490, AT1G01500, AT1G01540, AT1G01570, AT1G01630, AT1G01640,
AT1G01800, AT1G01830, AT1G01840, AT1G01870, AT1G01890, AT1G01940, AT1G01990, AT1G02070, AT1G02074, AT1G02080, AT1G02210, AT1G02228, AT1G02270, AT1G02300, AT1G02305, AT1G02320, AT1G02350, AT1G02360, AT1G02460, AT1G02470, AT1G02575, AT1G02590, AT1G02610, AT1G02630, AT1G02650,
AT1G02660, AT1G02681, AT1G02770, AT1G02810, AT1G02952, AT1G02990, AT1G03020, AT1G03030, AT1G03040, AT1G03070, AT1G03106, AT1G03150, AT1G03180, AT1G03210, AT1G03220, AT1G03240, AT1G03250, AT1G03260, AT1G03280, AT1G03390, AT1G03400, AT1G03440, AT1G03520, AT1G03610, AT1G03640,
AT1G03660, AT1G03700, AT1G03710, AT1G03720, AT1G03730, AT1G03740, AT1G03743, AT1G03760, AT1G03820, AT1G03890, AT1G03982, AT1G03990, AT1G04000, AT1G04040, AT1G04140, AT1G04171, AT1G04280, AT1G04295, AT1G04330, AT1G04360, AT1G04390, AT1G04445, AT1G04490, AT1G04650, AT1G04660,
AT1G04670, AT1G04680, AT1G04684, AT1G04700, AT1G04720, AT1G04778, AT1G04780, AT1G04790, AT1G04800, AT1G04830, AT1G04880, AT1G05061, AT1G05070, AT1G05090, AT1G05120, AT1G05136, AT1G05140, AT1G05170, AT1G05210, AT1G05240, AT1G05270, AT1G05280, AT1G05290, AT1G05291, AT1G05310,
AT1G05320, AT1G05330, AT1G05370, AT1G05380, AT1G05430, AT1G05450, AT1G05540, AT1G05575, AT1G05615, AT1G05650, AT1G05660, AT1G05710, AT1G05730, AT1G05790, AT1G05805, AT1G05870, AT1G05930, AT1G05950, AT1G05990, AT1G06010, AT1G06050, AT1G06060, AT1G06070, AT1G06090, AT1G06120,
AT1G06148, AT1G06149, AT1G06170, AT1G06330, AT1G06340, AT1G06360, AT1G06440, AT1G06450, AT1G06480, AT1G06510, AT1G06540, AT1G06560, AT1G06620, AT1G06700, AT1G06710, AT1G06760, AT1G06790, AT1G06840, AT1G06930, AT1G06980, AT1G06990, AT1G07080, AT1G07135, AT1G07175, AT1G07190,
AT1G07200, AT1G07210, AT1G07300, AT1G07440, AT1G07480, AT1G07485, AT1G07500, AT1G07520, AT1G07560, AT1G07580, AT1G07650, AT1G07680, AT1G07700, AT1G07702, AT1G07728, AT1G07750, AT1G07760, AT1G07840, AT1G07870, AT1G07920, AT1G07930, AT1G07970, AT1G07990, AT1G08032, AT1G08035,
AT1G08165, AT1G08170, AT1G08180, AT1G08230, AT1G08240, AT1G08315, AT1G08340, AT1G08440, AT1G08530, AT1G08580, AT1G08590, AT1G08592, AT1G08610, AT1G08750, AT1G08760, AT1G08800, AT1G08870, AT1G08890, AT1G08910, AT1G08940, AT1G09010, AT1G09040, AT1G09050, AT1G09060, AT1G09160,
AT1G09190, AT1G09245, AT1G09310, AT1G09390, AT1G09440, AT1G09483, AT1G09490, AT1G09500, AT1G09550, AT1G09580, AT1G09645, AT1G09650, AT1G09710, AT1G09794, AT1G09800, AT1G09812, AT1G09880, AT1G09932, AT1G09935, AT1G10020, AT1G10090, AT1G10095, AT1G10110, AT1G10140, AT1G10150,
AT1G10180, AT1G10190, AT1G10260, AT1G10310, AT1G10350, AT1G10380, AT1G10385, AT1G10410, AT1G10455, AT1G10490, AT1G10530, AT1G10538, AT1G10580, AT1G10585, AT1G10586, AT1G10640, AT1G10650, AT1G10657, AT1G10690, AT1G10740, AT1G10747, AT1G10750, AT1G10810, AT1G10820, AT1G10900,
AT1G10990, AT1G11070, AT1G11090, AT1G11120, AT1G11160, AT1G11170, AT1G11185, AT1G11210, AT1G11220, AT1G11240, AT1G11280, AT1G11320, AT1G11340, AT1G11360, AT1G11370, AT1G11380, AT1G11410, AT1G11440, AT1G11490, AT1G11550, AT1G11572, AT1G11608, AT1G11620, AT1G11630, AT1G11655,
AT1G11670, AT1G11690, AT1G11700, AT1G11710, AT1G11780, AT1G11920, AT1G11925, AT1G12000, AT1G12010, AT1G12015, AT1G12020, AT1G12050, AT1G12064, AT1G12070, AT1G12080, AT1G12100, AT1G12120, AT1G12180, AT1G12190, AT1G12244, AT1G12250, AT1G12290, AT1G12320, AT1G12330, AT1G12380,
AT1G12390, AT1G12423, AT1G12490, AT1G12500, AT1G12510, AT1G12530, AT1G12540, AT1G12570, AT1G12630, AT1G12665, AT1G12667, AT1G12669, AT1G12672, AT1G12870, AT1G12890, AT1G12938, AT1G12990, AT1G13130, AT1G13160, AT1G13195, AT1G13200, AT1G13230, AT1G13240, AT1G13310, AT1G13360,
AT1G13370, AT1G13380, AT1G13390, AT1G13410, AT1G13448, AT1G13550, AT1G13607, AT1G13608, AT1G13609, AT1G13610, AT1G13635, AT1G13670, AT1G13680, AT1G13820, AT1G13830, AT1G13930, AT1G13940, AT1G13970, AT1G14020, AT1G14040, AT1G14048, AT1G14070, AT1G14170, AT1G14185, AT1G14240,
AT1G14260, AT1G14330, AT1G14430, AT1G14450, AT1G14470, AT1G14480, AT1G14490, AT1G14518, AT1G14549, AT1G14560, AT1G14580, AT1G14590, AT1G14600, AT1G14630, AT1G14640, AT1G14670, AT1G14686, AT1G14710, AT1G14780, AT1G14820, AT1G14890, AT1G14910, AT1G14940, AT1G14960, AT1G15010,
AT1G15015, AT1G15090, AT1G15120, AT1G15130, AT1G15270, AT1G15350, AT1G15400, AT1G15470, AT1G15560, AT1G15610, AT1G15620, AT1G15630, AT1G15640, AT1G15670, AT1G15740, AT1G15757, AT1G15772, AT1G15850, AT1G15860, AT1G15930, AT1G15940, AT1G16000, AT1G16020, AT1G16040, AT1G16170,
AT1G16210, AT1G16489, AT1G16500, AT1G16510, AT1G16550, AT1G16670, AT1G16740, AT1G16750, AT1G16810, AT1G16840, AT1G16850, AT1G16858, AT1G16860, AT1G16950, AT1G17010, AT1G17080, AT1G17200, AT1G17270, AT1G17285, AT1G17330, AT1G17340, AT1G17345, AT1G17350, AT1G17360, AT1G17390,
AT1G17400, AT1G17410, AT1G17495, AT1G17500, AT1G17630, AT1G17680, AT1G17744, AT1G17780, AT1G17830, AT1G17940, AT1G17960, AT1G18000, AT1G18090, AT1G18280, AT1G18290, AT1G18340, AT1G18390, AT1G18460, AT1G18610, AT1G18720, AT1G18735, AT1G18740, AT1G18760, AT1G18820, AT1G18850,
AT1G18871, AT1G18900, AT1G18950, AT1G18980, AT1G19000, AT1G19025, AT1G19060, AT1G19086, AT1G19110, AT1G19160, AT1G19190, AT1G19200, AT1G19210, AT1G19230, AT1G19240, AT1G19310, AT1G19320, AT1G19330, AT1G19340, AT1G19373, AT1G19380, AT1G19420, AT1G19450, AT1G19460, AT1G19490,
AT1G19600, AT1G19620, AT1G19710, AT1G19830, AT1G19835, AT1G19840, AT1G19860, AT1G19900, AT1G19960, AT1G19968, AT1G20040, AT1G20110, AT1G20132, AT1G20135, AT1G20230, AT1G20240, AT1G20250, AT1G20270, AT1G20310, AT1G20320, AT1G20360, AT1G20370, AT1G20380, AT1G20420, AT1G20430,
AT1G20480, AT1G20520, AT1G20530, AT1G20550, AT1G20600, AT1G20640, AT1G20657, AT1G20691, AT1G20735, AT1G20740, AT1G20795, AT1G20816, AT1G20823, AT1G20890, AT1G20920, AT1G20950, AT1G20967, AT1G20970, AT1G20990, AT1G21000, AT1G21010, AT1G21020, AT1G21050, AT1G21060, AT1G21065,
AT1G21070, AT1G21080, AT1G21090, AT1G21220, AT1G21245, AT1G21260, AT1G21320, AT1G21326, AT1G21327, AT1G21330, AT1G21350, AT1G21395, AT1G21440, AT1G21470, AT1G21480, AT1G21490, AT1G21525, AT1G21528, AT1G21540, AT1G21630, AT1G21651, AT1G21660, AT1G21670, AT1G21680, AT1G21695,
AT1G21730, AT1G21738, AT1G21770, AT1G21830, AT1G21920, AT1G21925, AT1G21928, AT1G21950, AT1G21973, AT1G21990, AT1G22010, AT1G22030, AT1G22040, AT1G22060, AT1G22065, AT1G22067, AT1G22100, AT1G22110, AT1G22120, AT1G22160, AT1G22170, AT1G22180, AT1G22190, AT1G22230, AT1G22250,
AT1G22320, AT1G22330, AT1G22350, AT1G22410, AT1G22430, AT1G22440, AT1G22470, AT1G22480, AT1G22490, AT1G22540, AT1G22550, AT1G22570, AT1G22600, AT1G22610, AT1G22670, AT1G22680, AT1G22690, AT1G22720, AT1G22730, AT1G22750, AT1G22767, AT1G22790, AT1G22930, AT1G23000, AT1G23030,
AT1G23037, AT1G23050, AT1G23052, AT1G23074, AT1G23110, AT1G23149, AT1G23150, AT1G23170, AT1G23200, AT1G23201, AT1G23205, AT1G23220, AT1G23230, AT1G23240, AT1G23270, AT1G23300, AT1G23330, AT1G23340, AT1G23390, AT1G23500, AT1G23510, AT1G23580, AT1G23670, AT1G23700, AT1G23710,
AT1G23720, AT1G23724, AT1G23770, AT1G23910, AT1G23950, AT1G23960, AT1G23970, AT1G23980, AT1G23990, AT1G24000, AT1G24010, AT1G24062, AT1G24068, AT1G24095, AT1G24130, AT1G24148, AT1G24160, AT1G24220, AT1G24250, AT1G24270, AT1G24300, AT1G24388, AT1G24405, AT1G24480, AT1G24485,
AT1G24530, AT1G24577, AT1G24620, AT1G24650, AT1G24733, AT1G24735, AT1G25230, AT1G25300, AT1G25320, AT1G25390, AT1G25422, AT1G25480, AT1G25530, AT1G25550, AT1G25570, AT1G25682, AT1G25886, AT1G25988, AT1G26190, AT1G26270, AT1G26300, AT1G26350, AT1G26370, AT1G26400, AT1G26410,
AT1G26550, AT1G26558, AT1G26620, AT1G26680, AT1G26730, AT1G26761, AT1G26771, AT1G26773, AT1G26795, AT1G26796, AT1G26797, AT1G26799, AT1G26800, AT1G26860, AT1G26911, AT1G26916, AT1G26921, AT1G26930, AT1G26940, AT1G26950, AT1G27008, AT1G27020, AT1G27030, AT1G27040, AT1G27050,
AT1G27090, AT1G27100, AT1G27110, AT1G27200, AT1G27210, AT1G27213, AT1G27220, AT1G27280, AT1G27290, AT1G27300, AT1G27400, AT1G27530, AT1G27540, AT1G27570, AT1G27580, AT1G27660, AT1G27670, AT1G27671, AT1G27690, AT1G27695, AT1G27700, AT1G27850, AT1G27860, AT1G27880, AT1G27890,
AT1G27921, AT1G28007, AT1G28020, AT1G28040, AT1G28070, AT1G28080, AT1G28090, AT1G28100, AT1G28120, AT1G28135, AT1G28160, AT1G28190, AT1G28240, AT1G28260, AT1G28281, AT1G28304, AT1G28306, AT1G28310, AT1G28323, AT1G28375, AT1G28390, AT1G28395, AT1G28500, AT1G28570, AT1G28580,
AT1G28630, AT1G28640, AT1G28695, AT1G28700, AT1G28710, AT1G28760, AT1G28815, AT1G28930, AT1G29000, AT1G29010, AT1G29025, AT1G29060, AT1G29080, AT1G29090, AT1G29100, AT1G29110, AT1G29120, AT1G29160, AT1G29179, AT1G29195, AT1G29210, AT1G29220, AT1G29240, AT1G29250, AT1G29270,
AT1G29290, AT1G29450, AT1G29550, AT1G29620, AT1G29630, AT1G29640, AT1G29650, AT1G29660, AT1G29670, AT1G29680, AT1G29740, AT1G29780, AT1G29850, AT1G29870, AT1G30016, AT1G30020, AT1G30030, AT1G30050, AT1G30070, AT1G30080, AT1G30090, AT1G30130, AT1G30140, AT1G30190, AT1G30200,
AT1G30240, AT1G30260, AT1G30280, AT1G30282, AT1G30310, AT1G30320, AT1G30340, AT1G30350, AT1G30390, AT1G30440, AT1G30470, AT1G30580, AT1G30640, AT1G30660, AT1G30690, AT1G30710, AT1G30740, AT1G30757, AT1G30760, AT1G30795, AT1G30820, AT1G30830, AT1G30845, AT1G30860, AT1G30870,
AT1G30910, AT1G30930, AT1G30935, AT1G30940, AT1G30945, AT1G30974, AT1G30990, AT1G31030, AT1G31040, AT1G31050, AT1G31072, AT1G31100, AT1G31110, AT1G31130, AT1G31163, AT1G31166, AT1G31175, AT1G31210, AT1G31258, AT1G31274, AT1G31310, AT1G31319, AT1G31370, AT1G31380, AT1G31440,
AT1G31510, AT1G31520, AT1G31530, AT1G31540, AT1G31550, AT1G31660, AT1G31670, AT1G31690, AT1G31710, AT1G31720, AT1G31730, AT1G31750, AT1G31760, AT1G31772, AT1G31780, AT1G31790, AT1G31850, AT1G31875, AT1G31900, AT1G31940, AT1G31983, AT1G31990, AT1G32030, AT1G32040, AT1G32045,
AT1G32049, AT1G32090, AT1G32160, AT1G32172, AT1G32190, AT1G32225, AT1G32250, AT1G32280, AT1G32290, AT1G32360, AT1G32385, AT1G32390, AT1G32420, AT1G32460, AT1G32530, AT1G32580, AT1G32583, AT1G32585, AT1G32630, AT1G32650, AT1G32670, AT1G32680, AT1G32690, AT1G32700, AT1G32710,
AT1G32730, AT1G32740, AT1G32763, AT1G32780, AT1G32820, AT1G32890, AT1G32910, AT1G32930, AT1G32950, AT1G32970, AT1G32975, AT1G33050, AT1G33055, AT1G33070, AT1G33080, AT1G33100, AT1G33102, AT1G33110, AT1G33130, AT1G33135, AT1G33180, AT1G33190, AT1G33200, AT1G33250, AT1G33290,
AT1G33300, AT1G33360, AT1G33370, AT1G33380, AT1G33415, AT1G33420, AT1G33440, AT1G33460, AT1G33470, AT1G33530, AT1G33570, AT1G33600, AT1G33607, AT1G33680, AT1G33700, AT1G33709, AT1G33740, AT1G33743, AT1G33760, AT1G33770, AT1G33780, AT1G33790, AT1G33810, AT1G33811, AT1G33813,
AT1G33850, AT1G33860, AT1G33890, AT1G33900, AT1G33940, AT1G33950, AT1G34010, AT1G34020, AT1G34041, AT1G34046, AT1G34050, AT1G34100, AT1G34110, AT1G34160, AT1G34220, AT1G34250, AT1G34270, AT1G34300, AT1G34320, AT1G34340, AT1G34360, AT1G34380, AT1G34392, AT1G34405, AT1G34440,
AT1G34500, AT1G34510, AT1G34520, AT1G34530, AT1G34580, AT1G34640, AT1G34740, AT1G34750, AT1G34904, AT1G35110, AT1G35120, AT1G35146, AT1G35150, AT1G35170, AT1G35180, AT1G35181, AT1G35183, AT1G35186, AT1G35210, AT1G35220, AT1G35250, AT1G35255, AT1G35270, AT1G35320, AT1G35330,
AT1G35333, AT1G35340, AT1G35350, AT1G35360, AT1G35430, AT1G35435, AT1G35461, AT1G35480, AT1G35510, AT1G35516, AT1G35537, AT1G35545, AT1G35560, AT1G35570, AT1G35590, AT1G35610, AT1G35612, AT1G35614, AT1G35617, AT1G35630, AT1G35640, AT1G35660, AT1G35663, AT1G35700, AT1G35710,
AT1G35735, AT1G35740, AT1G35745, AT1G35760, AT1G35770, AT1G35780, AT1G35790, AT1G35820, AT1G35830, AT1G35840, AT1G35890, AT1G35900, AT1G35920, AT1G35950, AT1G35960, AT1G35990, AT1G35995, AT1G36010, AT1G36020, AT1G36035, AT1G36050, AT1G36060, AT1G36070, AT1G36078, AT1G36095,
AT1G36100, AT1G36105, AT1G36110, AT1G36130, AT1G36140, AT1G36150, AT1G36190, AT1G36200, AT1G36210, AT1G36272, AT1G36280, AT1G36290, AT1G36305, AT1G36310, AT1G36320, AT1G36360, AT1G36390, AT1G36395, AT1G36406, AT1G36445, AT1G36450, AT1G36485, AT1G36490, AT1G36495, AT1G36510,
AT1G36520, AT1G36560, AT1G36570, AT1G36600, AT1G36620, AT1G36622, AT1G36660, AT1G36675, AT1G36680, AT1G36690, AT1G36700, AT1G36720, AT1G36730, AT1G36732, AT1G36740, AT1G36880, AT1G36890, AT1G36910, AT1G36920, AT1G36922, AT1G36925, AT1G36927, AT1G36936, AT1G36940, AT1G36942,
AT1G36950, AT1G36970, AT1G36980, AT1G36990, AT1G37000, AT1G37020, AT1G37035, AT1G37036, AT1G37037, AT1G37038, AT1G37080, AT1G37113, AT1G37120, AT1G37162, AT1G37999, AT1G38065, AT1G38140, AT1G38149, AT1G38185, AT1G40081, AT1G40083, AT1G41755, AT1G41840, AT1G41855, AT1G41860,
AT1G41870, AT1G41920, AT1G42120, AT1G42150, AT1G42230, AT1G42240, AT1G42300, AT1G42310, AT1G42350, AT1G42385, AT1G42396, AT1G42410, AT1G42420, AT1G42430, AT1G42450, AT1G42460, AT1G42470, AT1G42480, AT1G42490, AT1G42515, AT1G42520, AT1G42525, AT1G42530, AT1G42580, AT1G42590,
AT1G42600, AT1G42602, AT1G42655, AT1G42698, AT1G42700, AT1G42703, AT1G42705, AT1G42740, AT1G42980, AT1G43000, AT1G43005, AT1G43020, AT1G43030, AT1G43040, AT1G43150, AT1G43180, AT1G43195, AT1G43200, AT1G43280, AT1G43300, AT1G43310, AT1G43320, AT1G43330, AT1G43415, AT1G43580,
AT1G43590, AT1G43600, AT1G43630, AT1G43660, AT1G43665, AT1G43666, AT1G43667, AT1G43680, AT1G43715, AT1G43720, AT1G43765, AT1G43766, AT1G43770, AT1G43777, AT1G43810, AT1G43820, AT1G43835, AT1G43845, AT1G43883, AT1G43886, AT1G43897, AT1G43940, AT1G43980, AT1G43997, AT1G44010,
AT1G44020, AT1G44030, AT1G44045, AT1G44050, AT1G44060, AT1G44075, AT1G44080, AT1G44085, AT1G44094, AT1G44125, AT1G44140, AT1G44180, AT1G44191, AT1G44224, AT1G44382, AT1G44510, AT1G44542, AT1G44608, AT1G44641, AT1G44674, AT1G44707, AT1G44740, AT1G44760, AT1G44770, AT1G44810,
AT1G44820, AT1G44830, AT1G44835, AT1G44890, AT1G44941, AT1G44960, AT1G45000, AT1G45010, AT1G45015, AT1G45120, AT1G45150, AT1G45163, AT1G45207, AT1G45230, AT1G45238, AT1G45242, AT1G45243, AT1G45403, AT1G45545, AT1G45760, AT1G45832, AT1G45904, AT1G46048, AT1G46192, AT1G46336,
AT1G46552, AT1G47278, AT1G47300, AT1G47317, AT1G47340, AT1G47370, AT1G47380, AT1G47389, AT1G47400, AT1G47405, AT1G47410, AT1G47430, AT1G47450, AT1G47465, AT1G47470, AT1G47480, AT1G47485, AT1G47530, AT1G47606, AT1G47610, AT1G47625, AT1G47640, AT1G47655, AT1G47670, AT1G47690,
AT1G47765, AT1G47770, AT1G47813, AT1G47830, AT1G47860, AT1G47880, AT1G47885, AT1G47900, AT1G47910, AT1G47920, AT1G47946, AT1G47980, AT1G48010, AT1G48070, AT1G48090, AT1G48095, AT1G48100, AT1G48195, AT1G48280, AT1G48290, AT1G48325, AT1G48330, AT1G48340, AT1G48490, AT1G48510,
AT1G48530, AT1G48540, AT1G48640, AT1G48660, AT1G48670, AT1G48680, AT1G48698, AT1G48720, AT1G48730, AT1G48745, AT1G48750, AT1G48810, AT1G48820, AT1G48870, AT1G48900, AT1G48953, AT1G48960, AT1G48990, AT1G49000, AT1G49032, AT1G49050, AT1G49060, AT1G49090, AT1G49180, AT1G49200,
AT1G49210, AT1G49220, AT1G49250, AT1G49260, AT1G49280, AT1G49290, AT1G49310, AT1G49330, AT1G49350, AT1G49360, AT1G49460, AT1G49475, AT1G49500, AT1G49560, AT1G49580, AT1G49730, AT1G49740, AT1G49800, AT1G49840, AT1G49900, AT1G49930, AT1G49952, AT1G49960, AT1G50040, AT1G50050,
AT1G50070, AT1G50100, AT1G50110, AT1G50120, AT1G50140, AT1G50160, AT1G50220, AT1G50280, AT1G50290, AT1G50330, AT1G50340, AT1G50380, AT1G50400, AT1G50440, AT1G50450, AT1G50590, AT1G50603, AT1G50630, AT1G50650, AT1G50659, AT1G50660, AT1G50670, AT1G50730, AT1G50740, AT1G50750,
AT1G50820, AT1G50830, AT1G50870, AT1G50880, AT1G50930, AT1G50954, AT1G51000, AT1G51030, AT1G51035, AT1G51040, AT1G51050, AT1G51080, AT1G51085, AT1G51090, AT1G51130, AT1G51172, AT1G51175, AT1G51200, AT1G51230, AT1G51290, AT1G51300, AT1G51320, AT1G51330, AT1G51350, AT1G51355,
AT1G51400, AT1G51402, AT1G51440, AT1G51480, AT1G51540, AT1G51645, AT1G51730, AT1G51802, AT1G51805, AT1G51810, AT1G51830, AT1G51840, AT1G51850, AT1G51870, AT1G51900, AT1G51970, AT1G51980, AT1G51990, AT1G52000, AT1G52050, AT1G52060, AT1G52100, AT1G52120, AT1G52140, AT1G52190,
AT1G52200, AT1G52220, AT1G52325, AT1G52330, AT1G52342, AT1G52343, AT1G52390, AT1G52415, AT1G52420, AT1G52440, AT1G52450, AT1G52460, AT1G52470, AT1G52490, AT1G52540, AT1G52560, AT1G52565, AT1G52600, AT1G52610, AT1G52620, AT1G52670, AT1G52680, AT1G52695, AT1G52696, AT1G52700,
AT1G52720, AT1G52750, AT1G52780, AT1G52810, AT1G52820, AT1G52855, AT1G52857, AT1G52860, AT1G52870, AT1G52900, AT1G52942, AT1G52950, AT1G52990, AT1G53010, AT1G53025, AT1G53039, AT1G53040, AT1G53050, AT1G53060, AT1G53070, AT1G53110, AT1G53163, AT1G53180, AT1G53190, AT1G53200,
AT1G53210, AT1G53220, AT1G53350, AT1G53366, AT1G53380, AT1G53400, AT1G53420, AT1G53440, AT1G53460, AT1G53540, AT1G53541, AT1G53543, AT1G53600, AT1G53610, AT1G53625, AT1G53635, AT1G53640, AT1G53930, AT1G53970, AT1G54010, AT1G54020, AT1G54035, AT1G54050, AT1G54070, AT1G54095,
AT1G54120, AT1G54200, AT1G54217, AT1G54320, AT1G54400, AT1G54410, AT1G54420, AT1G54440, AT1G54445, AT1G54450, AT1G54460, AT1G54500, AT1G54550, AT1G54610, AT1G54620, AT1G54640, AT1G54660, AT1G54670, AT1G54700, AT1G54720, AT1G54730, AT1G54740, AT1G54750, AT1G54770, AT1G54775,
AT1G54790, AT1G54850, AT1G54860, AT1G54880, AT1G54890, AT1G54905, AT1G54930, AT1G54950, AT1G54955, AT1G54980, AT1G54985, AT1G55030, AT1G55045, AT1G55050, AT1G55100, AT1G55152, AT1G55205, AT1G55210, AT1G55230, AT1G55240, AT1G55260, AT1G55270, AT1G55360, AT1G55380, AT1G55390,
AT1G55410, AT1G55430, AT1G55450, AT1G55460, AT1G55550, AT1G55604, AT1G55615, AT1G55680, AT1G55700, AT1G55750, AT1G55770, AT1G55840, AT1G55880, AT1G55915, AT1G56020, AT1G56030, AT1G56050, AT1G56080, AT1G56120, AT1G56130, AT1G56145, AT1G56150, AT1G56210, AT1G56220, AT1G56230,
AT1G56233, AT1G56242, AT1G56270, AT1G56385, AT1G56400, AT1G56423, AT1G56460, AT1G56480, AT1G56490, AT1G56500, AT1G56553, AT1G56605, AT1G56610, AT1G56620, AT1G56630, AT1G56640, AT1G56680, AT1G56690, AT1G56700, AT1G56710, AT1G57565, AT1G57570, AT1G57580, AT1G57600, AT1G57660,
AT1G57670, AT1G57700, AT1G57710, AT1G57730, AT1G57740, AT1G57770, AT1G57777, AT1G57790, AT1G57860, AT1G57906, AT1G57980, AT1G58010, AT1G58020, AT1G58040, AT1G58055, AT1G58060, AT1G58110, AT1G58120, AT1G58122, AT1G58230, AT1G58242, AT1G58248, AT1G58265, AT1G58280, AT1G58310,
AT1G58390, AT1G58400, AT1G58410, AT1G58420, AT1G58460, AT1G58561, AT1G58590, AT1G58602, AT1G59660, AT1G59722, AT1G59725, AT1G59740, AT1G59780, AT1G59800, AT1G59833, AT1G59835, AT1G59880, AT1G59885, AT1G59920, AT1G59930, AT1G59950, AT1G60010, AT1G60060, AT1G60095, AT1G60110,
AT1G60150, AT1G60160, AT1G60200, AT1G60310, AT1G60330, AT1G60410, AT1G60420, AT1G60460, AT1G60480, AT1G60580, AT1G60590, AT1G60610, AT1G60680, AT1G60690, AT1G60730, AT1G60760, AT1G60783, AT1G60835, AT1G60890, AT1G60900, AT1G60913, AT1G60995, AT1G61030, AT1G61050, AT1G61095,
AT1G61100, AT1G61160, AT1G61165, AT1G61170, AT1G61180, AT1G61230, AT1G61260, AT1G61270, AT1G61330, AT1G61350, AT1G61353, AT1G61420, AT1G61480, AT1G61590, AT1G61620, AT1G61640, AT1G61650, AT1G61660, AT1G61667, AT1G61670, AT1G61688, AT1G61740, AT1G61750, AT1G61770, AT1G61795,
AT1G61830, AT1G61840, AT1G61850, AT1G61880, AT1G61890, AT1G61900, AT1G61910, AT1G61920, AT1G61930, AT1G62010, AT1G62020, AT1G62050, AT1G62070, AT1G62085, AT1G62150, AT1G62190, AT1G62210, AT1G62225, AT1G62240, AT1G62290, AT1G62301, AT1G62305, AT1G62310, AT1G62320, AT1G62330,
AT1G62370, AT1G62420, AT1G62421, AT1G62422, AT1G62480, AT1G62500, AT1G62510, AT1G62520, AT1G62530, AT1G62650, AT1G62660, AT1G62690, AT1G62760, AT1G62766, AT1G62770, AT1G62790, AT1G62820, AT1G62835, AT1G62863, AT1G62870, AT1G62880, AT1G62935, AT1G62950, AT1G62970, AT1G62975

Transcription factor: HB5 (AT5G65310)
